Compound: PD020944
Species: Homo sapiens
Database: Probes & Drugs

Targets (5):
- ALOX15 (arachidonate 15-lipoxygenase): covalent; biochemical pActivity 4.0
- ALOX12 (arachidonate 12-lipoxygenase, 12S type): covalent
- ALOX15B (arachidonate 15-lipoxygenase type B): covalent
- ALOX5 (arachidonate 5-lipoxygenase): covalent
- KDM4E (lysine demethylase 4E): biochemical pActivity 4.4
